# Endoplasmic reticulum membrane

Organism: Rattus norvegicus
Source: miEAA, RNALocate mature

microRNAs (3):
- rno-miR-142-3p
- rno-miR-142-5p
- rno-miR-146a-5p
